Organism: Homo sapiens
Source: miEAA, miRTarBase mature

microRNAs (1):
- hsa-miR-181a-5p

microRNA set: FAM47B
